# dilated cardiomyopathy 2A

Organism: Homo sapiens
Source: Alliance of Genome Resources disease annotations
Evidence codes: IAGP association of genotype and phenotype

A dilated cardiomyopathy that has material basis in mutation in the TNNI3 gene on chromosome 19q13.

Associated genes (1):
- TNNI3 (troponin I3, cardiac type): implicated, IAGP

Identifier: DOID:0110460
Synonyms: CARDIOMYOPATHY, CONGESTIVE, AUTOSOMAL RECESSIVE; CMD2A
Parent terms: is a autosomal recessive disease; is a dilated cardiomyopathy
